Pathway: Capecitabine Metabolism Pathway
Species: Rattus norvegicus
Database: SMPDB, Enrichment Map gene sets
Identifier: SMP0000607
Note: members projected from human orthologs

Genes (5):
Slc28a1, Ces1d, Tyms, Cda, Tymp
